Gene set: PMC4729482-pone.0146505.s001.xlsx-Sheet1-chRCC Positively Associated With AR AR
Species: Homo sapiens
Database: Enrichr library Rummagene transcription factors
Study: PMC4729482
Set type: gene sets mined from supplementary tables of open-access papers
Resource: https://rummagene.com/

Genes (166):
CCNT1, OAZ2, XPO4, PLA1A, EPHA6, LMO3, LONP2, DENND1B, TERT, LHFPL1, SLC24A1, ETV1, INTS14, PCYT1A, TIAM2, IHO1, PPM1L, PDCL, MAJIN, ZYG11B, PRKAR2A, DGKI, DAZ1, SPG21, PDZD2,
AAGAB, PEX26, ASCL3, LIMA1, NUDT12, MFSD6, CCPG1, DDX4, ASB15, WDR7, STT3B, ARL6, RPS6KA3, SLC33A1, OXR1, UNC5D, KYNU, SECISBP2L, KRTAP1-4, RAB11A, ERCC6L2, SLX4IP, TM9SF2, RMI1, EMC2,
FZD6, RDH11, PDCD6IP, ATP2A2, RALGAPA2, SCIN, RORB, PLCL2, TRIP4, VPS13C, TMEM74, BLTP1, ACSL3, ZC2HC1B, HSPA4L, NR1D2, CYP51A1, ZNF804B, DAZ3, RGS22, KRTAP1-5, KLHL18, DAZL, ATRNL1, ATF7IP,
LARS2, UGT1A9, SNX1, HEPACAM2, G3BP2, UGT1A10, PRKACB, MORC4, ARL6IP1, ODAM, TXK, ZHX1, CCR8, PDP2, AADACL2, UBR5, FAT3, ROPN1, CLASP2, TOPAZ1, BRCC3, STRBP, DPP8, USP4, DAZ4,
FAM199X, ROS1, TC2N, CDHR2, ATP6V1C1, CSNK1G1, SHC4, UGT1A7, GCNT1, CXXC4, USP3, DENND4A, SLC9A7, KRTAP1-3, PANK3, NCALD, CLCN3, GPR151, CFTR, CTNNB1, HMGCS1, SYNJ2BP, RRM2B, ZNF426, CCDC141,
PIGO, HACD2, GPR37, CCR9, FAABTP, NRAP, DAZ2, PXMP4, SCAI, TMPPE, ABHD17B, XK, UBE2E1, CCDC126, SLC14A2, SERPINI2, ADARB2, PIGG, TMX4, MAN2A1, UBP1, TBX22, DCAF13, ZNF609, BLTP3B,
AZIN1, TCFL5, MYCLP1, ADAM22, CSGALNACT1, MLIP, KRTAP1-1, RSPO2, ROPN1B, OXGR1, HELLS, IQGAP2, ANGPT1, UGT1A8, MYCL, ACACA
